Disease: autosomal dominant Emery-Dreifuss muscular dystrophy 7
Species: Homo sapiens
Database: Alliance of Genome Resources disease annotations
Description: An Emery-Dreifuss muscular dystrophy that has material basis in an autosomal dominant mutation of the TMEM43 gene on chromosome 3p25.1.
Identifier: DOID:0070252
Synonyms: EDMD7; Emery-Dreifuss muscular dystrophy 7, AD
Parent terms: is a autosomal dominant disease; is a Emery-Dreifuss muscular dystrophy
Evidence codes: IAGP association of genotype and phenotype

Associated genes (1):
- TMEM43 (transmembrane protein 43): implicated, IAGP
